Organism: Homo sapiens
Source: Harmonizome dataset GeneRIF Biological Term Annotations
Set type: biological term
Association: gene-biological term associations from literature-supported statements describing functions of genes
Measurement: association by literature curation

Genes (154):
ADM, ANPEP, APOBEC1, APOE, APP, AR, AWAT2, AZU1, BCL2, BGN, BIRC6, BPIFA1, BRCA1, BSG, C3, C5, CACNA1B, CAMP, CCN2, CDH1, CDKN1B, CEACAM6, CENPT, CENPW, CFH,
COPS5, CSF1, CTCF, CTNNB1, CUBN, CUL9, DCP1A, DDX25, DEFA5, DEFB103B, DISC1, ECM1, EEF1A1, EEF1E1, EPS8, ESR1, FHL2, FUBP1, GAPDH, GLRA1, GLRA3, GON4L, GP1BA, GRIN1, H1-1,
HDGF, HFE, HNRNPK, HSD17B10, IFNB1, IL10, IL1B, IL24, IL27, IL6, INSL3, ISG15, ITGB3, JMY, KAT5, LACRT, LCN2, LGR4, LRP1, LRP2, LTF, MAL, MAPK7, MAPT, MARS1,
MECP2, MGP, MIF, MIR200A, MMACHC, NAMPT, NCBP1, NCBP2, NDP, NEDD8, NEUROG1, NF2, NFKB1, NME1, NONO, NPHP1, NPHP4, NPM1, NRG1, PASK, PAX6, PDIA3, PLK3, PLTP, POU2F3,
PPIA, PRDX5, PRKD1, PRKN, PROS1, PSEN1, PSEN2, PTBP1, PTBP2, PTPRC, PTTG1, PTX3, RAD9A, RAF1, RANBP3, RARS1, RGS2, RICTOR, RN7SK, RNASE1, RNASE2, RTN4, SBDS, SDCBP, SERPINE1,
SFPQ, SFTPA1, SIAH1, SLC39A14, SLPI, SPIRE1, SRPK1, SSB, STAB1, STAT5A, SYNE1, TARBP2, TBL1XR1, TGFB1, TNFAIP6, TNFRSF9, TNFSF12, TRIM59, TRPC1, TXN, TXNRD1, UCHL1, VCAM1, VEGFA, WIF1,
XAB2, YBX1, ZBTB2, ZNF224

Set: multifunctional
